Organism: Schizosaccharomyces pombe
Source: PomBase single-locus phenotype annotations

Genes whose perturbation gives this phenotype (5):
- rng2 (IQ motif containing GTPase activating protein): rng2-346 (unknown, Not assayed or wild type, microscopy) PMID:8834798
- mpg1 (mannose-1-phosphate guanyltransferase Mpg1): mpg1delta (deletion, microscopy) PMID:16049679
- cdc3 (profilin): cdc3-313 (unknown, Not assayed or wild type, microscopy) PMID:8834798
- cdc12 (cytokinetic formin Cdc12): cdc12-112 (amino_acid_mutation, Not assayed or wild type, microscopy) PMID:15743909
- fim1 (fimbrin): fim1+ (wild_type, Overexpression, microscopy) PMID:11294907

Phenotype: inviable elongated multinucleate vegetative cell with abnormal septum morphology
A cell morphology phenotype in which a vegetative cell is inviable, is elongated, contains a septum with abnormal morphology (i.e. size, shape, or structure), and contain more than one nucleus.
Identifier: FYPO:0002025
Synonyms: elongated multinucleate inviable vegetative cell with abnormal septum morphology; inviable elongated multinucleate cell with abnormal septum morphology during vegetative growth; lethal; elongated multinucleate vegetative cell with abnormal septum morphology
Parent terms: is a inviable elongated multinucleate vegetative cell; is a abnormal septum morphology during vegetative growth; is a inviable elongated vegetative cell with abnormal septum
